Spondylometaphyseal dysplasia Kozlowski type
Homo sapiens, Enrichr library Rare Diseases AutoRIF ARCHS4 Predictions

Set type: genes associated with a disease
Resource: https://amp.pharm.mssm.edu/geneshot/

Genes (200):
A4GALT, ABL1, AC112497.1, ADAMTS7, ADCY6, ADGRA2, ADH1B, ADIRF, AEBP1, AGPAT2, ALDH2, AMOTL2, ANGPTL2, AQP1, AQP7, ARGFX, ARHGAP39, ARHGEF17, B4GALNT3, BGN, BOK, C11orf16, C1QTNF1, C1QTNF7, C1R,
C1S, C7, CCDC17, CCDC78, CD164L2, CD81, CDC42EP1, CDHR3, CES1, CGNL1, CHRDL1, CIAPIN1P, CIBAR2, CIDEC, CIMIP1, CLEC3B, CNOT12, COL14A1, COL15A1, COL16A1, COL18A1, COL22A1, COL3A1, CPSF1, CROCC,
CYB5R3, CYP4B1, DAB2IP, DENND2B, DPPA3P2, DPRX, DPT, DUXA, ECM2, ECRG4, EFEMP2, EGFL6, ELF3, EMILIN1, EPAS1, EPHB3, EPHX1, FAM151A, FBLN1, FBLN2, FNDC1, FOXJ1, FOXR1, FXYD1, FZD4,
GAS1, GAS2L2, GATA6, GPD1, GPIHBP1, GPRC5C, GPX4, GSN, H6PD, HDGFL1, HSPA12B, HSPB6, HTRA3, IFT140, ISLR, ITGA7, JCAD, KHDC1L, LAMA2, LAMA4, LAMB1, LAMB2, LEP, LIMS2, LIPE,
LRP1, LRRC32, LRRC46, LRRC71, LSM6P2, LTBP4, LZTS2, MAP3K6, MAPK15, MDFI, MDK, MT-ND1, MXD4, MXRA8, MYL9, NFATC4, NFRKB, NHERF2, NHLRC4, NID1, NYNRIN, OAF, OBSL1, OLFML1, PALM2AKAP2,
PARVA, PCOLCE, PCOLCE2, PDGFRB, PHLDB1, PITPNM1, PKDCC, PLAAT5, PLAC9, PLEKHA4, PLEKHS1, PLIN1, PLXNB1, PLXNB2, PNPLA2, PODN, PPP1R16A, PRAMEF18, PRAMEF19, PRAMEF20, PRELP, RAB3IL1, RAMP3, RAPGEF3, RARRES2,
RBPMS, REM1, RP11-265D19.6, RP11-88I21.1, RSPH1, SAA1, SCARA5, SCARF2, SEMA3G, SERPINF1, SERPING1, SIX5, SLC44A4, SLIT3, SMOC2, SNX33, SOD3, SORBS3, SOX15, SPATA18, ST6GALNAC6, SYNPO, TAS1R1, TBX20, TEAD2,
TEAD3, TEKT1, TEX261, TLN2, TMEM37, TMT1A, TNMD, TNS1, TNS2, TNXB, TPPP3, TPRX1, TRARG1, TRIM60, TSPAN1, TSPAN15, TSPAN9, VWA1, WDR38, WFDC2, WNT11, ZCCHC24, ZNF219, ZNF280A, ZNF723
